Organism: Xenopus laevis
Source: Gene Ontology annotations
Aspect: biological process
Evidence codes: IEA electronic annotation; IMP mutant phenotype; ISA sequence alignment; ISS sequence or structural similarity

Genes annotated directly (5):
- bambi.L (BMP and activin membrane-bound inhibitor L homeolog): acts upstream of or within, IEA
- bambi.S (BMP and activin membrane-bound inhibitor S homeolog): acts upstream of or within, IEA
- fgf8.L (fibroblast growth factor 8 L homeolog): acts upstream of or within, IMP (part of neural crest cell fate commitment) PMID:18997112
- fgf9.S (fibroblast growth factor 9 S homeolog): acts upstream of or within, ISA PMID:16219985
- xiap.L (X-linked inhibitor of apoptosis L homeolog): acts upstream of or within, IMP PMID:22304967

Genes annotated directly: acts upstream of or within, ISS (4):
hwa.L, lgr4.S, lgr5.L, rnf146.S

GO term: positive regulation of canonical Wnt signaling pathway
Any process that increases the rate, frequency, or extent of the Wnt signaling pathway through beta-catenin, the series of molecular signals initiated by binding of a Wnt protein to a frizzled family receptor on the surface of the target cell, followed by propagation of the signal via beta-catenin, and ending with a change in transcription of target genes.
Identifier: GO:0090263
Synonyms: positive regulation of canonical Wnt receptor signaling pathway; positive regulation of canonical Wnt receptor signalling pathway; positive regulation of canonical Wnt-activated signaling pathway; positive regulation of Wnt receptor signaling pathway through beta-catenin
Parent terms: is a positive regulation of Wnt signaling pathway; is a regulation of canonical Wnt signaling pathway
Regulates: positively regulates canonical Wnt signaling pathway
